Structure: transmedullary Y neuron TmY27
Species: Drosophila melanogaster
Database: Alliance of Genome Resources curated wild-type expression
Description: Transmedullary Y neuron that terminates in lobula layer 4 and lobula plate. It displays arborizations in medulla layers M1, M4, M5, M8, M9 and M10 (Hasegawa et al., 2011).
Identifier: FBbt:00110067
Synonyms: Tm27Y; TmY27; transmedullary Y neuron Tm27Y
Parent terms: is a transmedullary Y neuron

Genes expressed here (2):
- Bicra (BRD4 interacting chromatin remodeling complex associated protein): (adult stage, in situ reporter) PMID:21303851
- vvl (ventral veins lacking): (adult stage, in situ reporter) PMID:21303851; (larval stage, immunohistochemistry) PMID:23783517
